Kinase: IRAK1 (interleukin 1 receptor associated kinase 1)
Species: Homo sapiens
Database: KEA3, BioGRID 2021 library
Content: binding partners from BioGRID

Interacting proteins (148):
- MAPK6 (mitogen-activated protein kinase 6)
- HSCB (HscB mitochondrial iron-sulfur cluster cochaperone)
- MAGED1 (MAGE family member D1)
- SLC7A5 (solute carrier family 7 member 5)
- STUB1 (STIP1 homology and U-box containing protein 1)
- UNC93B1 (unc-93B1 regulator of TLR signaling)
- SLC2A1 (solute carrier family 2 member 1)
- RC3H1 (ring finger and CCCH-type domains 1)
- CAV1 (caveolin 1)
- IL1B (interleukin 1 beta)
- NXF1 (nuclear RNA export factor 1)
- STAT1 (signal transducer and activator of transcription 1)
- TARDBP (TAR DNA binding protein)
- BICD1 (BICD cargo adaptor 1)
- TRIM32 (tripartite motif containing 32)
- MYC (MYC proto-oncogene, bHLH transcription factor)
- LMNA (lamin A/C)
- TRIM14 (tripartite motif containing 14)
- PLEKHA4 (pleckstrin homology domain containing A4)
- CCT2 (chaperonin containing TCP1 subunit 2)
- TNIP2 (TNFAIP3 interacting protein 2)
- PRKCZ (protein kinase C zeta)
- CCT7 (chaperonin containing TCP1 subunit 7)
- TIRAP (TIR domain containing adaptor protein)
- EGLN3 (egl-9 family hypoxia inducible factor 3)
- DUSP6 (dual specificity phosphatase 6)
- SLC15A3 (solute carrier family 15 member 3)
- MKI67 (marker of proliferation Ki-67)
- SNRNP200 (small nuclear ribonucleoprotein U5 subunit 200)
- CCDC8 (coiled-coil domain containing 8 subunit of 3M complex)
- YTHDC2 (YTH N6-methyladenosine RNA binding protein C2)
- HSPA4 (heat shock protein family A (Hsp70) member 4)
- STAT3 (signal transducer and activator of transcription 3)
- MMS19 (MMS19 cytosolic iron-sulfur assembly component)
- HNRNPF (heterogeneous nuclear ribonucleoprotein F)
- TOMM70 (translocase of outer mitochondrial membrane 70)
- CDC37 (cell division cycle 37, HSP90 cochaperone)
- CDH1 (cadherin 1)
- OPTN (optineurin)
- RHOT1 (ras homolog family member T1)
- EMD (emerin)
- STYXL1 (serine/threonine/tyrosine interacting like 1)
- RIPK4 (receptor interacting serine/threonine kinase 4)
- IRF7 (interferon regulatory factor 7)
- PELI2 (pellino E3 ubiquitin protein ligase family member 2)
- BTK (Bruton tyrosine kinase)
- PPP2CA (protein phosphatase 2 catalytic subunit alpha)
- COQ8A (coenzyme Q8A)
- MS4A4A (membrane spanning 4-domains A4A)
- CCDC47 (coiled-coil domain containing 47)
- EEF2 (eukaryotic translation elongation factor 2)
- PRKCD (protein kinase C delta)
- LMBR1L (limb development membrane protein 1 like)
- SEC16A (SEC16 homolog A, endoplasmic reticulum export factor)
- RCAN1 (regulator of calcineurin 1)
- TAB2 (TGF-beta activated kinase 1 (MAP3K7) binding protein 2)
- TRAF4 (TNF receptor associated factor 4)
- TAF1 (TATA-box binding protein associated factor 1)
- TLR9 (toll like receptor 9)
- TCP1 (t-complex 1)
- PELI1 (pellino E3 ubiquitin protein ligase 1)
- CAMKK2 (calcium/calmodulin dependent protein kinase kinase 2)
- IRAK3 (interleukin 1 receptor associated kinase 3)
- TLR4 (toll like receptor 4)
- IKBKG (inhibitor of nuclear factor kappa B kinase regulatory subunit gamma)
- IL33R (interleukin 33 receptor)
- ST13 (ST13 Hsp70 interacting protein)
- H3-4 (H3.4 histone, cluster member)
- DNAJA3 (DnaJ heat shock protein family (Hsp40) member A3)
- CALU (calumenin)
- IQSEC1 (IQ motif and Sec7 domain ArfGEF 1)
- BCL2L14 (BCL2 like 14)
- WWOX (WW domain containing oxidoreductase)
- IRAK1BP1 (interleukin 1 receptor associated kinase 1 binding protein 1)
- XPO1 (exportin 1)
- TNFRSF13B (TNF receptor superfamily member 13B)
- BAG3 (BAG cochaperone 3)
- MAP3K3 (mitogen-activated protein kinase kinase kinase 3)
- BCL10 (BCL10 immune signaling adaptor)
- IMMT (inner membrane mitochondrial protein)
- TRAF6 (TNF receptor associated factor 6)
- PELI3 (pellino E3 ubiquitin protein ligase family member 3)
- HSPA8 (heat shock protein family A (Hsp70) member 8)
- EGFR (epidermal growth factor receptor)
- SP100 (SP100 nuclear body protein)
- BRD8 (bromodomain containing 8)
- CCT4 (chaperonin containing TCP1 subunit 4)
- ATP1A1 (ATPase Na+/K+ transporting subunit alpha 1)
- TIFA (TRAF interacting protein with forkhead associated domain)
- TLR2 (toll like receptor 2)
- ITGAM (integrin subunit alpha M)
- CHUK (component of inhibitor of nuclear factor kappa B kinase complex)
- TOLLIP (toll interacting protein)
- STING1 (stimulator of interferon response cGAMP interactor 1)
- HSP90AA1 (heat shock protein 90 alpha family class A member 1)
- PJA1 (praja ring finger ubiquitin ligase 1)
- CUL1 (cullin 1)
- DNAJA1 (DnaJ heat shock protein family (Hsp40) member A1)
- ATP5F1B (ATP synthase F1 subunit beta)
- BRD1 (bromodomain containing 1)
- SLC25A13 (solute carrier family 25 member 13)
- IRAK2 (interleukin 1 receptor associated kinase 2)
- AIFM1 (apoptosis inducing factor mitochondria associated 1)
- RSAD2 (radical S-adenosyl methionine domain containing 2)
- SIGIRR (single Ig and TIR domain containing)
- CLN3 (CLN3 lysosomal/endosomal transmembrane protein, battenin)
- BAG2 (BAG cochaperone 2)
- TIMM50 (translocase of inner mitochondrial membrane 50)
- STIL (STIL centriolar assembly protein)
- SQSTM1 (sequestosome 1)
- DNAJA2 (DnaJ heat shock protein family (Hsp40) member A2)
- ARAF (A-Raf proto-oncogene, serine/threonine kinase)
- CCT3 (chaperonin containing TCP1 subunit 3)
- IRAK1 (interleukin 1 receptor associated kinase 1)
- HLA-A (major histocompatibility complex, class I, A)
- CCT5 (chaperonin containing TCP1 subunit 5)
- IL1R1 (interleukin 1 receptor type 1)
- IKBKB (inhibitor of nuclear factor kappa B kinase subunit beta)
- TNFAIP3 (TNF alpha induced protein 3)
- IL1RAP (interleukin 1 receptor accessory protein)
- PINK1 (PTEN induced kinase 1)
- SASH1 (SAM and SH3 domain containing 1)
- DUSP7 (dual specificity phosphatase 7)
- BTRC (beta-transducin repeat containing E3 ubiquitin protein ligase)
- RCN1 (reticulocalbin 1)
- FBXW11 (F-box and WD repeat domain containing 11)
- CCT8 (chaperonin containing TCP1 subunit 8)
- PHIP (PHIP subunit of CUL4-Ring ligase complex)
- RNF31 (ring finger protein 31)
- HSPB1 (heat shock protein family B (small) member 1)
- CCT6A (chaperonin containing TCP1 subunit 6A)
- NLRP12 (NLR family pyrin domain containing 12)
- CUL3 (cullin 3)
- TRIM66 (tripartite motif containing 66)
- SSX2IP (SSX family member 2 interacting protein)
- PPP3CB (protein phosphatase 3 catalytic subunit beta)
- SLC25A10 (solute carrier family 25 member 10)
- AKT1 (AKT serine/threonine kinase 1)
- MYD88 (MYD88 innate immune signal transduction adaptor)
- IRF4 (interferon regulatory factor 4)
- MAPK14 (mitogen-activated protein kinase 14)
- STIP1 (stress induced phosphoprotein 1)
- VASP (vasodilator stimulated phosphoprotein)
- MAP3K7 (mitogen-activated protein kinase kinase kinase 7)
- AMBRA1 (autophagy and beclin 1 regulator 1)
- SARM1 (sterile alpha and TIR motif containing 1)
- IRAK4 (interleukin 1 receptor associated kinase 4)
- CEP104 (centrosomal protein 104)
